Organism: Rattus norvegicus
Source: Gene Ontology annotations
Aspect: biological process
Evidence codes: IBA biological aspect of ancestor; IEA electronic annotation; ISO sequence orthology; ISS sequence or structural similarity

Genes annotated directly (6):
- Rab5b (RAB5B, member RAS oncogene family): involved in, IEA; ISO
- Sgsm3 (small G protein signaling modulator 3): involved in, ISS; ISO
- Tbc1d21 (TBC1 domain family, member 21): involved in, IBA
- Rab5c (RAB5C, member RAS oncogene family): involved in, IEA; ISO
- Rab5al1 (Rab5a, member RAS oncogene family-like 1): involved in, ISS; ISO
- Rab5a (RAB5A, member RAS oncogene family): involved in, ISS; ISO

Genes annotated directly: involved in, ISO (5):
- Aldh7a1 (aldehyde dehydrogenase 7 family, member A1)
- Commd1 (copper metabolism domain containing 1)
- Rab35 (RAB35, member RAS oncogene family)
- Sort1 (sortilin 1)
- Usp6nl (USP6 N-terminal like)

Further genes annotated to more specific terms (1):
Grin2a

GO term: plasma membrane to endosome transport
Transport of a vesicle from the plasma membrane to the endosome.
Identifier: GO:0048227
Parent terms: is a vesicle-mediated transport
Child terms with annotated genes: neurotransmitter receptor transport, plasma membrane to endosome (1)
